Disease: Wolff-Parkinson-White syndrome
Species: Drosophila melanogaster
Database: Alliance of Genome Resources disease annotations
Description: A form of ventricular pre-excitation characterized by a short PR interval and a long QRS interval with a delta wave. In this syndrome, atrial impulses are abnormally conducted to the HEART VENTRICLES via an ACCESSORY CONDUCTING PATHWAY that is located between the wall of the right or left atria and the ventricles, also known as a BUNDLE OF KENT. The inherited form can be caused by mutation of PRKAG2 gene encoding a gamma-2 regulatory subunit of AMP-activated protein kinase.
Identifier: DOID:384
Synonyms: anomalous atrioventricular excitation; anomalous A-V excitation; anomalous ventricular excitation syndrome; Auriculoventricular Accessory Pathway Syndrome; False Bundle-Branch Block Syndrome; Ventricular Pre-Excitation with Arrhythmia
Parent terms: is a heart conduction disease; is a congenital heart disease; is a Pre-Excitation Syndromes
Evidence codes: IEA electronic annotation

Associated genes (5):
- Tak1 (TGF-beta activated kinase 1): implicated via orthology, IEA based on Map3k7 (Mmu)
- tkv (thickveins): implicated via orthology, IEA based on Bmpr1a (Mmu)
- Mhc (Myosin heavy chain): implicated via orthology, IEA based on MYH6 (Hsa)
- SNF4Agamma (SNF4/AMP-activated protein kinase gamma subunit): implicated via orthology, IEA based on PRKAG2 (Hsa), Prkag2 (Mmu), SNF4 (Sce)
- Takl1 (Tak1-like 1): implicated via orthology, IEA based on Map3k7 (Mmu)
